Structure: dorsal lateral line neuromast
Species: Danio rerio
Database: Alliance of Genome Resources curated wild-type expression
Description: Neuromast that is part of the dorsal lateral line. (Also see Anatomical Atlas entry for lateral line by T. Whitfield.)
Identifier: ZFA:0005113
Synonyms: neuromast dorsal
Parent terms: is a neuromast; part of dorsal lateral line
Aspect: zebrafish anatomy

Genes expressed here (1):
- pcsk5a (proprotein convertase subtilisin/kexin type 5a): (Larval:Day 4, RNA in situ) PMID:20882679; (Larval:Protruding-mouth, RNA in situ) PMID:20882679
